Organism: Mus musculus
Source: RegNetwork

Targets (348):
Dph1, Bfar, Vdac3, Thop1, Numa1, Tcf12, Psma5, Cyb5b, Mylk, Tmem164, Kcmf1, Vti1a, Lin28a, Slc25a35, Coro1c, Tmem125, Zic5, Adgrb3, Tmeff1, Washc3, Itsn1, Ppargc1b, Adgrl2, Tshz3, Ctdspl2,
Gas2, Dedd2, Uqcrfs1, Vamp3, Pias1, Birc6, Melk, Btg4, Hectd2, Phf6, Terf2, Hycc2, Cyrib, Far1, Il15ra, Elapor2, Pnn, Ralgps1, Samd4b, Chst2, Ptpn2, Pi4k2b, Ctsb, Nxf1, Gm10128,
Dyrk1b, Sphk2, Eif2s2, Sucla2, Rspo1, Pla2g3, Tnfsf11, Tmem62, Zbtb4, Art3, Slc35b3, Slc39a14, Pan3, Mex3c, Ddx17, Mreg, Xpnpep1, Tex26, BC013529, Eif4e3, Wtap, Tsen54, Hnrnpa0, Celsr2, Lyzl1,
Eif2s1, Spen, Foxp2, Plekhh3, Tcf4, Parpbp, Adgra3, Txlng, Crem, Dazap2, Tnrc18, Igsf3, Usp48, Cacna1g, Tmem132e, Chac1, Fam168a, Tnrc6b, Socs5, Pi4kb, Ccdc32, Srcin1, Slc26a7, Abtb1, Fbn1,
Scai, Parg, Polr2g, Mcoln2, Hsp90b1, A630012P03Rik, Serinc2, Cdc5l, Fam78b, Tpbg, Neo1, Ankrd22, Cdk13, Ndufc2, Csmd3, Rxrb, Slc17a3, Gsk3b, Prr9, Ephb3, Tmc5, Mcf2l, Slc38a1, Ak4, Rapgef2,
Cadm4, Zfp345, Tcf7l2, Plpp2, Dnmt1, Lrrcc1, Ppp6c, Snx7, Hcn1, Slc4a10, Kcnj2, Fastkd3, Cnot6, Cadm1, Tor1aip2, Ero1a, Ski, Setd5, Ctdnep1, Onecut2, Adamts20, Med13l, Magi3, Trip12, Mitf,
Nell1, Mmel1, Napa, Foxc1, Ocrl, Dync1i1, Dctn6, Rtca, Zfp36l1, Poll, Sgce, Arhgap17, Aifm3, Fry, Chd6, B3galt1, Cntn6, Epha7, Rorc, Usp19, Mll2, Atrx, Rbmxl1, Chp2, Cltc,
Zcchc17, Srp54a, Pgm3, Dnm1, Cfl2, Tjap1, Dennd2b, Fbxo11, Rspry1, Isl1, Caap1, Procr, Camta1, Plekhg5, 2410022M11Rik, Ddx31, Tmem248, Smim26, Itga6, Zcchc8, Eea1, Sybu, Fyn, Rnf121, Pmepa1,
Sf3b2, Crebzf, Slc14a2, Gnpda1, Nfil3, Plekho2, Pik3r3, Mapk6, 1810009A15Rik, Akt1s1, Tal1, Klhl14, Phc3, Fam149b, Dlx5, Glcci1, Col4a3, Fads3, Naxe, Brwd1, Igf2bp3, Klhl32, Golga4, Dbn1, 2310002L09Rik,
Rab6b, Calm1, Ndnf, Svbp, Tuba4a, Kmt5a, Ms4a7, Elavl2, Ier5, Gbe1, Tnfsf14, Rpl37a, Ctnnb1, Atxn2l, Yipf3, Ppp2r2b, Zfp292, Sp4, Oxr1, Actc1, Stmn4, Hif1an, Sla2, Ephb2, Capza1,
Slc33a1, Bsn, Ndp, Pcnx1, Alkbh5, Atp2c1, Xpo7, G3bp2, Lmbrd2, Bnip3l, Spag11a, Ammecr1l, Lrrc49, Rptn, Gspt1, Cnot2, Nlk, Unc45b, Grik5, Tmc2, Tardbp, Nsd3, Atp8b4, Timm50, Huwe1,
Cd177, Gtf2a1, Zbtb8b, Rhox2e, Tbc1d12, Srpra, Dut, Raly, Aqp11, Celf2, Tmem121, Kdm2b, Cdk8, Brk1, Fzd7, Nr3c1, Sec16b, Tex261, Med6, Stbd1, Nipsnap3b, Atxn2, Tada3, Ythdf1, Col11a1,
Asgr2, Fgfr1, Slc43a1, Smarcc1, Slc23a3, Larp4b, Gpcpd1, Bhlhe22, Mindy1, Plcxd3, Nfkbil1, Snhg11, Hgf, Kctd15, Pdgfra, Tmem198b, Cyria, Slpi, Atg101, Fam53b, Lrrtm1, Foxj3, Trappc13, Klk10, Sdf2l1,
Eri3, Tmem14a, Hdhd5, Tmem121b, Galnt10, Stt3b, Jag1, Mga, Sf3a3, Arl15, Slc39a11, Zfp385b, Kcp, Grwd1, Fcsk, Bltp3a, Col22a1, Kif1b, Cdk4, Agap2, Ckmt2, Ralgds, Ip6k1

Regulator: mmu-miR-710 (microRNA 710)
